GO term: succinyl-CoA metabolic process
Species: Aspergillus nidulans FGSC A4
Database: Gene Ontology annotations
Description: The chemical reactions and pathways involving succinyl-CoA, a compound composed of the monovalent acyl group 3-carboxypropanoyl, derived from succinic acid by loss of one OH group, linked to coenzyme A.
Identifier: GO:0006104
Synonyms: succinyl-CoA metabolism
Parent terms: is a acyl-CoA metabolic process
Aspect: biological process
Evidence codes: IBA biological aspect of ancestor; IEA electronic annotation

Genes annotated directly (1):
- ANIA_07000 (succinate--CoA ligase (GDP-forming) subunit beta): involved in, IBA; IEA
